Organism: Bos taurus
Source: Gene Ontology annotations
Aspect: biological process
Evidence codes: IEA electronic annotation; ISS sequence or structural similarity

Genes annotated directly (3):
- CCL5 (C-C motif chemokine ligand 5): involved in, IEA
- IDO1 (indoleamine 2,3-dioxygenase 1): involved in, IEA
- PRELID1 (PRELI domain containing 1): involved in, IEA; ISS

Further genes annotated to more specific terms (3):
- BBC3 (BCL2 binding component 3)
- ZC3H8 (zinc finger CCCH-type containing 8)
- CD274 (CD274 molecule)

GO term: positive regulation of T cell apoptotic process
Any process that activates or increases the frequency, rate or extent of T cell death by apoptotic process.
Identifier: GO:0070234
Synonyms: positive regulation of programmed cell death of T cells by apoptosis; positive regulation of T lymphocyte apoptosis; positive regulation of T-cell apoptosis; positive regulation of T-lymphocyte apoptosis; up regulation of T cell apoptosis; up-regulation of T cell apoptosis
Parent terms: is a positive regulation of lymphocyte apoptotic process; is a regulation of T cell apoptotic process
Regulates: positively regulates T cell apoptotic process
Child terms with annotated genes: positive regulation of thymocyte apoptotic process (2); positive regulation of activated CD8-positive, alpha-beta T cell apoptotic process (1)
